# positive regulation of phospholipid efflux

Organism: Homo sapiens
Source: Gene Ontology annotations
Aspect: biological process
Evidence codes: IDA direct assay; IMP mutant phenotype; ISS sequence or structural similarity

Any process that activates or increases the frequency, rate or extent of phospholipid efflux.

Genes annotated directly (4):
- ABCA3 (ATP binding cassette subfamily A member 3): involved in, IMP PMID:31473345
- ABCA7 (ATP binding cassette subfamily A member 7): involved in, ISS
- APOA1 (apolipoprotein A1): involved in, IDA PMID:27472885
- APOE (apolipoprotein E): involved in, IDA (occurs in astrocyte) PMID:12042316

Identifier: GO:1902995
Synonyms: positive regulation of phospholipid export; up regulation of phospholipid efflux; up regulation of phospholipid export; up-regulation of phospholipid efflux; up-regulation of phospholipid export; upregulation of phospholipid efflux
Parent terms: is a regulation of phospholipid efflux; is a positive regulation of phospholipid transport
Regulates: positively regulates phospholipid efflux
